microRNA set: ZIK1
Species: Homo sapiens
Database: miEAA, miRTarBase mature

microRNAs (15):
hsa-miR-6809-5p hsa-miR-130a-5p hsa-miR-23c hsa-miR-539-5p hsa-miR-4680-5p hsa-miR-3123 hsa-miR-23a-3p hsa-miR-3668 hsa-miR-31-5p hsa-miR-6832-5p hsa-miR-183-5p hsa-miR-23b-3p hsa-miR-17-5p hsa-miR-3925-5p hsa-miR-4732-5p
